regulation of small GTPase mediated signal transduction
Xenopus laevis, Gene Ontology annotations

Any process that modulates the frequency, rate or extent of small GTPase mediated signal transduction.

Identifier: GO:0051056
Synonyms: regulation of small GTPase-mediated signal transduction
Parent terms: is a regulation of intracellular signal transduction
Regulates: regulates small GTPase-mediated signal transduction
Child terms with annotated genes: regulation of ARF protein signal transduction (16); regulation of Rac protein signal transduction (1); regulation of Rho protein signal transduction (19); regulation of Ras protein signal transduction (8); positive regulation of small GTPase mediated signal transduction (7); negative regulation of small GTPase mediated signal transduction (10)
Aspect: biological process
Evidence codes: IEA electronic annotation

Genes annotated directly: acts upstream of or within, IEA (26):
arhgap20.L, arhgap20.S, arhgap22.L, arhgap24.S, arhgap25.L, arhgap25.S, arhgap29.L, arhgap29.S, arhgap45.L, arhgef10.L, arhgef10.S, arhgef10l.L, chn1.L, chn2.S, gmip.L, ralgapa1.L, ralgapa2.L, ralgapa2.S, ralgapb.L, rap1gap2.L, rap1gap2.S, sipa1.L, sipa1l1.L, sipa1l1.S, sipa1l3.L,
tsc2.L

Further genes annotated to more specific terms (42):
- cyth4.L (cytohesin 4 L homeolog)
- fbxo8.S (F-box protein 8 S homeolog)
- rasa3.L (RAS p21 protein activator 3 L homeolog)
- arhgap20b.L (rho GTPase activating protein 20B L homeolog)
- arfgef1.L (ARF guanine nucleotide exchange factor 1 L homeolog)
- cul3.L (cullin 3 L homeolog)
- ralbp1.S (ralA binding protein 1 S homeolog)
- git2.L (G protein-coupled receptor kinase interacting ArfGAP 2 L homeolog)
- lpar1.S (lysophosphatidic acid receptor 1 S homeolog)
- rasal1.L (RAS protein activator like 1 (GAP1 like) L homeolog)
- cdc42se1.L (cdc42 small effector 1 L homeolog)
- cdc42se2.L (CDC42 small effector 2 L homeolog)
- fbxo8.L (F-box protein 8 L homeolog)
- rasa4.S (RAS p21 protein activator 4 S homeolog)
- git1.L (G protein-coupled receptor kinase interacting ArfGAP 1 L homeolog)
- rasa3.S (RAS p21 protein activator 3 S homeolog)
- abra.S (actin binding Rho activating protein S homeolog)
- cyth2.L (cytohesin 2 L homeolog)
- rabl3.S (RAB, member of RAS oncogene family-like 3 S homeolog)
- pik3cg.S (phosphatidylinositol-4,5-bisphosphate 3-kinase catalytic subunit gamma S homeolog)
- lpar1.L (lysophosphatidic acid receptor 1 L homeolog)
- cdc42se2l.L (CDC42 small effector 2 like L homeolog)
- arfgef2.L (ARF guanine nucleotide exchange factor 2 L homeolog)
- cyth1.S (cytohesin 1 S homeolog)
- cdc42se2l.S (CDC42 small effector 2 like S homeolog)
- arfgef1.S (ARF guanine nucleotide exchange factor 1 S homeolog)
- arfgef3.S (ARFGEF family member 3 S homeolog)
- rasa2.L (RAS p21 protein activator 2 L homeolog)
- iqsec3.L (IQ motif and Sec7 domain 3 L homeolog)
- iqsec3.S (IQ motif and Sec7 domain 3 S homeolog)
- tnfaip1.L (TNF alpha induced protein 1 L homeolog)
- psd.S (pleckstrin and Sec7 domain containing S homeolog)
- git1.S (G protein-coupled receptor kinase interacting ArfGAP 1 S homeolog)
- flcn.S (folliculin S homeolog)
- cdc42se1.S (cdc42 small effector 1 S homeolog)
- abra.L (actin binding Rho activating protein L homeolog)
- cdc42se2.S (CDC42 small effector 2 S homeolog)
- iqsec2.S (IQ motif and Sec7 domain 2 S homeolog)
- shoc2.S (SHOC2 leucine-rich repeat scaffold protein S homeolog)
- tmem74b.S (transmembrane protein 74B S homeolog)
- rasa4.L (RAS p21 protein activator 4 L homeolog)
- cul3.S (cullin 3 S homeolog)
